# FOXA1 (forkhead box A1) (part 1 of 12)

Organism: Homo sapiens
Source: UniBind robust binding sites
Method: ChIP-seq peaks with a well-placed motif match, within 1000 bases of a transcription start site; from most of the collection's experiments

Genes with a site, most supported first (29232):
TRIB1, EFL1, SAXO2, ECT2, TBL1X, LOC128071544, ENSG00000255007, MACROD1, WDR48, SCN11A, LOC646012, HIBADH, FOXP2, CA8, SLC45A4, PNPLA7, EPS15-AS1, NAALADL2, SELENOP, ENSG00000233203, BCAR3, AL589990.1, ENSG00000244619, DUSP10, TMEM123,
TDP1, RNF213, TACR1-AS1, PIK3CA, RHOH, LINC02945, FBXO38, FBXL18, LOC105375170, HBP1, ZBTB10, Y_RNA, NACA4P, TXNIP, RN7SL600P, HNRNPF, BLTP3B, ENSG00000288928, ABCA5, TGIF1, MAP4K3, LOC105373682, ENSG00000252096, CBFA2T2, TP53INP2,
ETV5, FCHO2, PCMTD1, ENSG00000228801, TPRG1L, AL513320.1, JAK1, ENSG00000288804, LGALS8, ARID5B, CPEB3, DLEU2, ENSG00000289903, LOC105370777, RNU7-195P, NEDD4L, DUSP11, KIF9, KLHL18, SPDEF, LFNG, EIF2AK1, ENSG00000290729, ENSG00000231170, ZNF282,
LOC124901966, ANP32E, ENSG00000288922, AL390294.1, COMMD3, COMMD3-BMI1, MARCHF5, ENSG00000245904, BTG1, AL137060.3, LRP10, EAPP, TNFAIP1, IFT20, NBR1, HID1, CCDC159, GRAMD1A, HACL1, BTD, FOXP1, COX17, PIK3CA-DT, MAP3K13, SLC2A9-AS1,
LOC124900957, RICTOR, ZFP62, SYBU, AL451127.2, ATF6, ATF6-DT, DHTKD1, FAM53B, DUSP6, IGF1, MIR5694, BATF, TRMT61A, ENSG00000260285, FAM174B, PSMD7-DT, PSMD7, AC129492.2, ENSG00000267340, BCAS3, LSR, PIH1D1, LINC01275, AL161937.1,
VILL, MAML3, MAST4, ENSG00000272081, JADE2, RNF145, CITED2, MCM7, AC015987.1, ENSG00000282933, NKAP, ENOX2, PPOX, ENSG00000290115, ZBTB37, GAS5, GS1-204I12.4, NEK7, ENSG00000289834, HK1, EHF, KRT8, KRT18, TBX3, LCP1,
ENSG00000256221, AL138995.1, CTDSPL2, ENSG00000245750, NR2F2, ENSG00000278987, LINC02186, HERPUD1, BRCA1, ENSG00000267002, H3-3B, ARRDC2, TTC21B, OSBPL6, PLEKHM3, NRSN2-AS1, ING2-DT, RPL36AP21, PDE4D, AC134043.2, LOC102723690, SRI, PRRT1B, PHF8, ENSG00000228288,
AC098934.4, FAM107B, LOC124902923, RNF212B, AL133304.1, PELI2, NR2F2-AS1, TFAP4, EZH1, UBALD2, ENSG00000273654, AL049794.2, CEBPB-AS1, MTMR14, CDC25C, AL136361.1, MIR1273C, PRKRIP1, ZNF395, EXOSC2, MIR4256, HMCN1, RPL23AP23, KIAA1217, ANK3,
STARD10, RNF26, CREBL2, FGD4, MDM2, ENSG00000279283, LINC02343, ARIH1, ENSG00000261423, ENSG00000289200, AC012409.1, SSTR5, SSTR5-AS1, PRR15L, AKAP1, AKAP1-DT, CYTH1, TRIP10, GPR108, TBC1D17, AKT1S1, CAPN13, AC019197.1, OVOL2, ENSG00000287886,
MB, CXCL8, FAM13A, SMIM31, KLKB1, CAMLG, SCAT8, ENSG00000289838, GLI3, ENSG00000226965, TMEM140, NINJ1, FUNDC2, FOXJ3, FOXD3, FOXD3-AS1, BTBD8, RPL21P26, TMEM167B, TMEM167B-DT, ENSG00000232212, FRAT1, CTBP2, BAZ2A, PLA2G1B,
ENSG00000289208, ALDH6A1, LIN52, UBL7, UBL7-DT, PER1, ELOF1, ZNF585A, PPP1R15A, YIPF4, MIR375, CFAP65-AS1, LOC284788, ENSG00000226580, RBFOX2, ENSG00000206417, ENSG00000289385, APOD, ENSG00000250629, SMIM15, ENSG00000251279, RPL7L1, YAE1-DT, YAE1, LINC00957,
ENSG00000285596, ENSG00000290758, ING3, FEZF1, FEZF1-AS1, LINC02950, FDFT1, TRIQK, ZNF182, SPACA5, AC104461.1, KCTD3, DNAJC12, FRAT2, ENSG00000225850, EPS8L2, LINC02985, SLITRK6, ENSG00000214900, ZBTB42, FMN1, RPL4, PKM, RPL21P116, MAZ,
AC009133.4, GRB7, SUPT4H1, ENSG00000290039, XAB2, PET100, ENSG00000268400, JUNB, ENSG00000269837, MSH2, AC010733.2, AC062037.3, COBLL1, ENSG00000227702, TFF3, BCL2L13, LINC00870, PCNP, ITGB5, THBS4-AS1, PHF3, LOC107986669, CREB3L2-AS1, MTUS1, ENSG00000253438,
ZNF250, KLF9, LOC105376127, HTATSF1, LOC101926907, SORT1, CFAP126, ENSG00000288670, GOLT1A, BPNT1, RNU6-1008P, RAB4A-AS1, AL355472.3, ERCC6, PI4K2A, HABP2, CTSF, C11orf24, LOC105369363, DPAGT1, ATF7IP, ELK3, ABHD4, AC243965.2, IFT43,
ATOSA, ENSG00000287500, ZWILCH, IQCH-AS1, C15orf61, UBALD1, POLR3E, ENSG00000260851, HEXIM1, AC142472.1, DHX40, ENSG00000289587, AC087749.2, ZSWIM4, GDF15, MIR3189, FUZ, ZFP36L2, LINC01126, CDH26, NOP14, GRK4, CHIC2, ENSG00000287534, ENSG00000248740,
SMAD1, MTNR1A, ENSG00000272297, TMEM232, LINC00240, NUDT3, ZNF3, TSPAN33, RNY3, UBE3C, MIR3622B, MIR3622A, SPIDR, ENSG00000248050, ENSG00000101883, NKAPP1, ZNF362, AC092807.1, KCND3, SELENBP1, SLC39A1, CREB3L4, CFAP45, MIR4259, ENSG00000287040,
SNRPE, ENSG00000272195, FRMPD2, PSAP, USP54, TCF7L2, TAF10, WEE1, ARAP1, SLC38A2, NEMP1, AC125603.1, C1QTNF9, HMGB1, LINC02293, TIMM9, KIAA0586, DAAM1, RNU6-90P, TRADD, FBXL8, DHX8, AC005920.3, AC005920.1, GPRC5C,
LLGL2, DTNA, GREB1, TMEM127, RIF1, PKP4-AS1, FIGN, SOX12, ENSG00000289322, C21orf58, ENSG00000248751, FRMD4B, ENSG00000270562, ACP3, RSRC1, RBM47, PLAC8, AC004053.1, AC097372.1, LOC101928505, LINC02057, AC009126.1, ENSG00000120709, DST, AGR2,
CBLL1, CBLL1-AS1, ZDHHC2, ASAH1, WRN, PURG, DECR1, OSR2, AC016877.3, ATAD2, MLLT3, AL133410.1, TLE4, UBQLN1-AS1, UBQLN1, ENSG00000259788, EXO1, ENSG00000288723, AL355501.1, AL592430.2, OGA, KCNIP2-AS1, OVOL1-AS1, MMP10, SPIC,
TCP11L2, MBNL2, PAX9, MIR4708, ENSG00000175779, AC107241.1, CHD2, NDUFV2, PUM2, LOC105373514, EPC2, CNPPD1, ENSG00000290093, RETREG2, SEL1L2, RNU6ATAC38P, SLC35H1, LOC124904917, PCNT, ENSG00000231004, GRAMD1C, RAB7A, TIPARP, CPEB2, CPEB2-DT,
ARAP2, ARAP2-AS1, ELF2, ENSG00000145391, AC112236.2, CFAP90, MARCHF6, MARCHF6-DT, JMY, CDKL3, UBE2B, ENSG00000273345, LOC105377730, ENSG00000237947, VNN3P, ZBTB2, SNX10, SEMA3E, LOC124902062, ENSG00000289159, CTSL, ENSG00000285907, AL136115.1, DBT, ENSG00000230287,
MIR9-1HG, GLUL, PLXNA2, EPRS1, LNCATV, OTUD1, AL512603.2, RRP12, AL355490.2, OLMALINC, ENSG00000289301, CYP2R1, TRIM44, AP002893.1, TMEM135, ENSG00000279836, ENSG00000289124, PIK3C2G, CTDSP2, PHLDA1, ENSG00000257839, SIRT4, STX2, F7, ISG20,
RMI2, LOC105371083, FTO, COX4I1, EMC8, AC005921.2, AC116025.2, ZNF585B, KMT5C, ENSG00000286311, MIR4756, AL357033.3, PPDPF, ENSG00000231711, NKIRAS1, CPOX, RPL32P3, XRN1, AC026353.1, PCGF3-AS1, AC080078.1, RETREG1-AS1, HMGCR, AC008897.2, AC026726.1,
ARRDC3-AS1, DUSP22, ENSG00000287265, DEK, KIAA0408, ADGRG6, SYNJ2, PSMB1, TBP, AC004160.1, ENSG00000253552, ENSG00000290107, AC004921.2, CYP3A43, CSGALNACT1-AS1, ENSG00000245910, SLEAR, LRP12, SMARCA2, UHRF2, RNU6-669P, KDM6A, RNU5E-4P, NFIA, STRIP1,
LOC105378895, MTR, MARCHF8, RNA5SP321, PRXL2A, CFAP43, PNLIPRP1, ENSG00000230593, NR1H3, ACP2, LPXN, ZFP91, ENSG00000255073, INTS5, ENSG00000279056, CCDC82, KRAS, SLC48A1, CFAP54, NEDD1, TPP2, KLHDC2, ENSG00000259687, IGHV4-80, ENSG00000262560,
NEDD4, AC090181.2, ENSG00000166848, DYNLRB2, ENSG00000259867, AURKB, COPRS, SEC14L1, ENSG00000279692, RALBP1, GATA6-AS1, GATA6, LINC02958, AC020922.4, PAIP2B, LOC102723413, GALNT3, ASNSD1, ASDURF, ENSG00000286165, MACROD2, SNORD12, ENSG00000277967, EDEM1, AC026202.3,
ANKRD28, LINC00901, ENSG00000274732, LINC02473, CEP135, AASDH, ENSG00000269921, ENSG00000290817, LOC101927259, SH3D19, RFESD, LNPEP, ATP6V0E1, SQSTM1, ENSG00000242154, AHCYL2, SORBS3, NDUFAF6, RAD21, RAD21-AS1, MIR3610, AC100872.2, LRATD2, RIGI, ZFX,
STAG2, GNB1, WASF2, TESK2, ENSG00000288208, ZRANB2-DT, SYDE2, GBP3, RORC, CD46, FMN2, SLC29A3, PRDX3, PPFIBP2, DLG2, EXPH5, ANO2, DENND5B, RAPGEF3, AC004241.4, SMARCD1, NAB2, RNU4-1, ENSG00000176124, FBXL3,
G2E3, HYKK, MIR3175, ENSG00000245694, SMPD3, AC099521.3, ENSG00000266527, CABLES1, ENSG00000289867, PHLPP1, AKT2, CIC, SH3YL1, TIA1, KANSL3, BCL2L11, STK35, KIZ, MIR99AHG, AP000477.1, HGD, ZNF148, ENSG00000289324, LINC00886, ENSG00000283156,
RASGEF1B, CLGN, HMGB2, ENSG00000288728, AC099509.2, PJA2, RNF44, LOC124901391, SRP72P2, TNS3, SBDS, ENSG00000288985, AC087518.1, DNAJC5B, ESRP1, CCNE2, PTCH1, LRRC37A5P, DNAJC25, ENSG00000289570, NXT2, RERE, PIGK, ENSG00000289212, ENSG00000203709,
TSPAN4, ANO3, TKFC, DDB1, IFT46, AC087239.1, ENSG00000289928, CCDC91, AC090016.1, SUGT1P3, MYCBP2-AS1, SDR39U1, ENSG00000258744, RPS6KA5, MOK, ADSS1, SLC12A6, ENSG00000289992, SMAD3-AS1, ENSG00000261617, MIR6773, CDK12, PSMD3, ENSG00000279602, RNU6-170P,
PMAIP1, COPE, DDX49, ENSG00000288919, AC093732.2, MCEE, MPHOSPH10, CNNM3, ENSG00000289135, TANK, ENSG00000224467, SLC39A10, SSR4P1, ADARB1, ENSG00000228956, LOC105377035, ARIH2, ARIH2OS, ANKUB1, ENSG00000215110, RNU6-784P, AC009570.1, CXCL13, TIGD2, TMEM192,
MRPL36, MYO10, TRIM23, TNPO1, ENSG00000249085, ENSG00000242602, LINC02230, RGMB, ENSG00000249494, ENSG00000248752, TGFBI, ENSG00000287067, SLC22A23, DSP-AS1, ABT1, LOC100505985, TNRC18, ENSG00000290091, TRGC1, TSC22D4, XPO7, TCEA1, GDAP1, JPH1, TPD52,
ENSG00000276418, ENSG00000253217, B4GALT1-AS1, ENSG00000273066, MID1, KLHL15, ZFX-AS1, TMCO4, PPIH, AC099795.1, RPL9P12, HIPK1-AS1, RNU6-1309P, EFNA1, RNU2-19P, ENSG00000289071, TFB2M, CNST, ATG2A, RN7SL309P, WTAPP1, ENSG00000256972, AP000465.1, MPZL3, ETFBKMT,
ENSG00000273015, LIMA1, ENSG00000289437, APAF1, MPHOSPH9, GMFB, ENSG00000280073, BBS4, HIGD2B, C16orf89, AC012178.1, EEF2K, DDX19B, SMAD7, BSG, ENSG00000267751, ZNF17, XDH, ATL2, PPP4R3B, KDM3A, TMEM177, STAT1, KLF7, TXNRD2,
PXK, AC112770.1, CRACD, SPRY1, TMEM154, TRAPPC13, SHLD3, AC108482.1, ENSG00000290055, LOC105374988, ENSG00000204110, LOC124901497, ESR1, AL355297.2, MIR4466, TAS2R2, TRGJP, TARP, RPL7P30, DBF4, SLC25A40, FIS1, ENSG00000270997, FBXO16, DUSP4,
ENSG00000285601, FOCAD-AS1, ENSG00000291061, RBM41, ERRFI1, RCAN3, ATP6V0B, ENSG00000285649, HJV, BOLA1, DCAF8-DT, DCAF8, EIF4EBP2, ANXA7, AC063962.1, ANKRD22, TSG101, ENSG00000289499, PAX6, ENSG00000281880, LINC02733, SPTBN2, LAMTOR1, TMPRSS13, AC022364.1,
DDIT3, MBD6, IKBIP, RNU4-2, MTRFR, ENSG00000276089, AC020891.1, AC007950.2, ENSG00000272888, SPATA41, TELO2, YPEL3, YPEL3-DT, ZNF688, ENSG00000125695, VPS4B, AC015819.2, ZNF233, SULT2B1, ZNF616, SPAST, M1AP, LINC01102, NCKAP5, MIR7845,
DNPEP, AC005104.1, PLCB4, BFSP1, TTLL9, SERINC3, TTC3, APOL2, ENSG00000223791, DCUN1D1, ENSG00000232874, TXK, ENSG00000249956, G3BP2, CNOT6L, MANBA, ENSG00000251062, LINC02118, GRAMD2B, AC106791.2, CTNNA1, CTNNA1-AS1, ADRB2, TNIP1, ENSG00000289970,
RPS25P7, AL445430.2, USP49, BEND3, SASH1, CALD1, MTUS1-DT, RNF122, AC104051.1, WWP1-AS1, MIR4661, ENSG00000253669, KIF24, NUDT2, ZER1, PSMB2, LINC02808, FYB2, HIPK1, ZNF687, ZNF687-AS1, RPL34P5, GLRX2, AL356310.1, BROX,
PHYH, AL590068.1, CDK2AP2, ENSG00000289343, MLF2, ASB8, TUBA1B, ENSG00000258017, HOXC6, HOXC4, ENSG00000273046, PDE1B, TSPAN8, ZDHHC17, ZCCHC8, AC127002.2, COG3, ENSG00000275559, RNU6-1277P, ENSG00000258957, RPS27L, HBA1, MMP25, AC002310.2, LRRC36,
ENSG00000260537, MBTPS1, ENSG00000260018, RPL23A, SNORD42B, ETV4, ENSG00000263293, NFE2L1-DT, AC090206.1, TRAPPC8, KEAP1, ENSG00000291131, DBI, C2orf76, RAPGEF4, ITPRID2, HECW2-AS1, CTDSP1, SDCBP2, EPB41L1, SON, PIGP, ADA2, NR1D2, LRRC2,
RPS8P5, ABTB1, MSL2, PLS1, MBNL1, AC131211.1, BCL6, ENSG00000289331, ENSG00000290021, AC096588.1, OSTC, DNAJC21, ENSG00000288936, RHOBTB3, CHD1, LOC100289230, MACIR, CNOT6, CRISP3, EEF1A1, MYB, PRR18, ITPRID1, RSBN1L, APTR,
LRCH4, FBXO24, ENSG00000286171, AC073140.2, SGK3, STAU2-AS1, RPL34P18, PVT1, IFT74, ZBTB5, SPIN4, RNU6-37P, LOC130932201, ENSG00000267561, ATP1A1-AS1, CHTOP, ENSG00000271853, AL162258.2, ENSG00000203761, MRPS14, TOR1AIP1, EDEM3, AIDA, FBXO28, LINC02652,
ENSG00000289412, PCBD1, DNAJB12, GALNT18, PRRG4, RTN3, LINC02724, ENSG00000289259, P2RY6, ENSG00000289223, SCNN1A, PTMS, SOX5, AC019209.3, HDAC7, RACGAP1, MYRFL, AL512652.1, MIR2276, NHLRC3, ENSG00000236053, KHNYN, HSP90AA1, WDR20, AAGAB,
IQCH, ISL2, ENSG00000259322, RN7SL346P, TXNDC11, Metazoa_SRP, SIAH1, NFE2L1, HELZ, ENSG00000266473, TAF4B, SMAD4, ASF1B, ADGRL1-AS1, GTF3C2, GTF3C2-AS2, SUCLG1, ENSG00000289076, TSGA10, AC012442.2, INSIG2, DHRS9, CIRSR, SCRN3, RPN2,
ENSG00000237423, RBMX2P1, AP001442.1, KIAA1671, ENSG00000278948, LOC124905119, ENSG00000241990, LINC01985, MB21D2, WDR19, ENSG00000249207, ENSG00000205794, UGT2B11, RASSF6, UBE2D3, SGMS2, ENSG00000288785, TLL1, DNAH5, RNU6-1079P, LOC124901048, SNCAIP-AS3, ARHGAP26, SLC26A2, RBM22,
ENSG00000253660, RUFY1, H2BC11, H2AC11, ATP6V0CP3, SLC35A1, AL135902.2, PERP, RAET1E, ENSG00000285991, LINC02889, CLDN4, LOC155060, ENSG00000244560, AC064807.2, XKR9, ENSG00000285579, CYRIB, AL355607.1, AL158071.4, ENSG00000200570, RNU6ATAC, SYTL5, DKC1, PLA2G2A,
BSDC1, LINC02777, PALMD, AL136376.1, RABGAP1L, RABGAP1L-AS1, RNU5A-8P, LINC02608, MLLT10, DEPP1, LOC105378353, AC107884.2, F2, ANAPC15, AASDHPPT, KBTBD3, SNX19, NTM-AS3, RAD52, AC004803.1, ERC1, MRPS35, ENSG00000256377, ENSG00000279875, LOC124903045,
INTS6-AS1, GGACT, RORA, RNU5B-1, AC011939.2, SMAD6, PERCC1, NUPR1, AC027682.4, ASPA, VEZF1, ENSG00000280233, CDC42EP4, LOC105274304, BCL2, ENSG00000284490, CCNE1, ZNF383, MIR8074, ADI1, ID2-AS1, ADGRF3, EIF2AK2, SOS1, ABCA12,
CCN5, ZMYND8, SLC9A8, LINC00160, MIR6070, ENSG00000182257, ITPR1-DT, TOP2B, PDCD6IP, PDCD6IP-DT, CEP15, CBLB, ADIPOQ, ADGRA3, N4BP2, YTHDC1, RUFY3, BTC, ENSG00000289379, CXXC4, ENSG00000251526, PGRMC2, PABPC4L, ENSG00000241411, MIR4804,
LINC01484, SERPINB6, MAK, SLC2A12, ARID1B, LOC100506236, TRGV9, ENSG00000188185, ENSG00000289853, HGSNAT, MCM4, LACTB2, PNRC2, RCC1, TTC39A, TMEM59, OMA1, ENSG00000284882, LMO4, CLCC1, ENSG00000272205, ENSG00000231424, ENSG00000203706, RN7SKP49, IBA57,
LINC01682, LINC01348, AP003064.1, CTTN, ENSG00000246889, C1S, REP15, YAF2, PPHLN1, ITGB7, TBC1D15, RLIG1, AC009522.1, ENSG00000258290, LINC02410, RNA5SP371, STARD13-AS, ENSG00000229473, EHD4-AS1, GANC, NEO1, LOC388282, CFDP1, AC009163.7, RNU1-103P,
DHRS7B, ERBB2, WNT3, TOM1L1, AC006947.1, AC009704.3, MBP, ENSG00000267530, LOC101928450, TMEM259, RNU6-2, ENSG00000167807, FDX2, PTPRH, PCBP1-AS1, LMAN2L, LIPT1, ENSG00000273155, ENSG00000236307, ZC3H6, HNMT, SHLD1, CFAP61, EIF2S2, SNORA60,
SNORA71E, ATP9A, AL022315.1, AL121672.3, ITPR1, SATB1, MIR4442, ENSG00000288848, TFDP2, VEPH1, RPL7AP26, ZGRF1, LARP7, NDST4, CERT1, POLK, MAN2A1, FAXDC2, MRS2, H2BC5, ENSG00000289117, CD109, CD109-AS1, CDC50A, MYO6,
LINC00222, LINC02518, GRB10, AC003988.1, SEMA3C, PON1, IFRD1, AC073314.1, PRKDC, RAB2A, MED30, EPB41L4B, C9orf152, ATP6V1G1, WDR45, FMR1, FMR1-AS1, ENSG00000274086, TTC34, RCC2, ENSG00000272145, CMPK1, MAB21L3, POGZ, AL358472.3,
RC3H1, ENSG00000286600, ENSG00000288925, LOC124904668, COQ8A, OR13G1, ACBD5, DDIT4, DDIT4-AS1, BMS1P4-AGAP5, GLUD1P3, BMS1P4, ENSG00000290737, ENSG00000289280, CALCP, UEVLD, ZNF408, ARHGAP1, MRE11, ANKRD49, GPR19, PRICKLE1, ENSG00000257649, CBX5, HNRNPA1,
ENSG00000289154, TMTC2, ENSG00000258846, ENSG00000279025, CBLN3, DMAC2L, PPM1A, SYNE2, IRF2BPL, AC007686.3, AC007686.2, GABRB3, ENSG00000251161, AC009560.1, SIN3A, UBN1, GLYR1, PSME3IP1, ENSG00000260156, ENSG00000279378, RPH3AL, ENSG00000262294, IKZF3, ENSG00000264488, AC011731.1,
KDSR, KDSR-DT, DPP9, CCNP, AC092567.1, CRYGEP, ACSS1, TFF1, AC007666.2, MYH9, CSNK1E, TNRC6B, ENSG00000261202, ACO2, SMC1B, RIBC2, ZBTB38, LRRC31, SKIL, FAM43A, MXD4, SLAIN2, AC021146.12, ENSG00000251685, LIN54,
CMBL, CAST, BRD8, RPL21P57, FOXQ1, CDKAL1, ENSG00000291338, PFDN6, WDR46, MIR6834, PNPLA1, TMEM30A-DT, PNISR, ENSG00000228506, PKIB, GPR146, TAX1BP1, H2AZ2, H2AZ2-DT, COBL, BNIP3P11, RNU6-532P, ZKSCAN1, AGAP3, ENSG00000243402,
LURAP1L-AS1, GADD45G, PTBP3, ENSG00000233516, TSC1, GFI1B, ENSG00000288053, LOC105373334, SRARP, ENSG00000290096, PLA2G2C, ZBTB40, GRHL3, CLCA4-AS1, FNBP1L, INKA2, INKA2-AS1, RNVU1-2A, C1orf116, CD55, PPP2R5A, ARHGAP12, LOC105378268, ZNF33B, ZNF487,
ENSG00000232342, RPP30, AL157396.1, AL731577.2, PTPRE, NAV2-AS3, KLC2, LOC124902694, LOC102723838, ZW10, EPS8, PFKM, GNPTAB, TXNRD1, PPP1CC, FRY, SMAD9, INTS6, RPS4XP16, AL355974.1, TRAV2, ENSG00000280129, SRP54, ENSG00000258704, LINC00609,
CHURC1-FNTB, CHURC1, ZNF174, ZSCAN32, ENSG00000260057, AC007491.1, ENSG00000289307, DEF8, CHD3, UBB, KRTAP3-1, HEXIM2, ENSG00000224505, RAB40B, ENSG00000289945, ZFP30, PPP1R13L, POLR1G, ENSG00000278999, RRAS, ENSG00000238150, RRM2, CALM2, SPRED2, TEX261,
ENSG00000258881, ENSG00000204872, EIF2AK3, INPP4A, GRB14, ENSG00000232788, AC093639.2, ENSG00000233996, DNAH7, LINC00261, SH3BGR, LOC124900476, CRBN, RFTN1, CMTM6, ENSG00000174840, AC092418.2, SIDT1, RPL21P42, TTC14, TTC14-DT, ENSG00000224563, ENSG00000224614, RNU6-621P, TRMT44,
LCORL, BMPR1B, SNHG8, SNORA24, LARP1B, CDKN2AIP, RNA5SP176, REEP5, AC008601.1, TFAP2A-AS2, HMGN4, SRF, MEI4, BACH2, ENSG00000260271, ASCC3, ENSG00000260000, RTN4IP1, QRSL1, CEP57L1, ECHDC1, MAP3K4-AS1, MTURN, AC023669.1, AC007566.1,
SLC25A13, INTS9, HMBOX1, CHMP4C, AC087620.1, HSF1, ENSG00000232946, DAPK1, AL359636.2, MYMK, BRD3, LOC124902301, PIM2, ENSG00000226396, RPL7P10, GTF2B, RC3H1-DT, PKP1, C4BPB, TGFB2, ENSG00000232480, WDR37, ENSG00000226808, LINC02658, KIF11,
ZNF195, ENSG00000289518, AMBRA1, CNOT12, SLC43A1, ZC3H12C, ENSG00000257599, HOXC9, HOXC-AS1, STAT6, CNOT2, PRANCR, BBS10, ENSG00000257512, CRADD, NRL, DCAF11, ENSG00000270713, MIA2, L2HGDH, AL049874.3, LINC02288, AC090515.5, AC037433.1, CIAO2A,
ST20-MTHFS, ENSG00000288604, TM2D3, ENSG00000289028, RNY1P10, ENSG00000214581, LOC107984901, CX3CL1, CMIP, ENSG00000287351, RPS7P1, SSH2, ENSG00000279199, AC015845.2, C17orf58, AP001178.3, SMAD2, STK11, RPL18A, ENSG00000267395, PLA2G4C-AS1, FTL, ZSCAN18, ARL14EPP1, ENSG00000226819,
MEIS1, ATF2, MIR933, AC096649.1, ENSG00000225979, SMOX, OTOR, LINC01270, RIPOR3-AS1, PMEPA1, NKILA, LOC105369292, AP001596.1, COMT, ENSG00000229999, LRRFIP2, SNORD19, ENSG00000252787, ENSG00000280904, PRICKLE2-AS3, MITF, CNBP, LOC105374101, LINC00578, KLHL24,
PPP1R2, AC069213.1, ARHGAP24, LOC124900824, MIR4455, ADGRV1, PANK3, ENSG00000289170, ENSG00000253959, AC008443.9, H4C3, BLTP3A, ENSG00000229862, STX7, TMEM106B, ENSG00000227014, LOC105375216, CCDC146, PHTF2, DGAT1, RNA5SP281, AL583839.1, KLF4, PSMD5, ENSG00000235685,
FAAH2, DDI2, RNU4-75P, CEPT1, DRAM2, LINC01133, PBX1, ENSG00000228918, ENSG00000289099, CSRP1, ATF3, MANCR, RNU6-908P, SFTPA2, CELF1, RN7SL652P, P4HA3, TMEM126B, DDX10, LINC02371, ENSG00000256237, PTHLH, KRT7-AS, AC020656.2, DGKH,
MIR17HG, TEX30, AL121790.2, TTC6, MIA2-AS1, AKAP5, ZBTB25, ZBTB1, RPL21P8, ACTN1, RGS6, RBM25, HISLA, TMEM87A, ENSG00000273674, PIF1, MFGE8, ENSG00000288872, AC099508.2, URAHP, MIR4521, ENSG00000289729, RNF43, SLC25A19, CBX8,
ENSG00000289868, PLPP2, AC018761.3, STX10, IER2, KLF2, ZNF737, ZSCAN5A, GACAT3, SLC5A6, ATRAID, RASGRP3, SPTBN1, RN7SL51P, ENSG00000226756, PCBP1, EIF2AK3-DT, RANBP2, NAB1, ANKRD44, CYP27A1, RNU6-107P, AC012076.1, ANKMY1, BLCAP,
EYA2, GNAS, CLDN8, KIAA1671-AS1, PIK3IP1, ENSG00000228839, Z95114.4, ENSG00000227110, VIPR1, DAG1, B4GALT4, POLQ, PRR23E, AC117383.1, ATP13A4, HOPX, HELQ, MRPS18C, CYP2U1-AS1, LINC01091, MAP9, RANBP3L, POC5, LOC105379158, H2AC7,
ENSG00000282988, H2BC7, BTN3A2, DDR1, FBXL4, ENSG00000287044, SMPDL3A, HBS1L, UST, AL606970.1, MIR4648, DAGLB, ENSG00000196295, ENSG00000291121, ENSG00000214439, SEM1, ENSG00000287829, BRAF, ZNF775-AS1, ENSG00000284048, ABCB8, LINC01022, MIR5707, AC105046.1, TNFRSF10B-AS1,
TNFRSF10B, LINC01602, VIRMA, VIRMA-DT, MAL2, INSL4, AL161449.2, AL161447.2, SLC35D2, MIR3960, MIR2861, RNU6-800P, ENSG00000188459, ZNF81, MAGT1, TSC22D3, ZDHHC9, FAAP20, PRKACB, ENSG00000230124, LINC01353, NDUFB1P2, ENSG00000289377, ZMYND11, NET1,
RASGEF1A, LOC124902439, RPL21P92, SLC25A16, ZSWIM8, PDCD4, ENSG00000203497, PSMA1, ENSG00000256206, SLC22A10, NUMA1, LRRC51, LRTOMT, RAB30, PICALM, LINC02730, WNT5B, LINC02443, LMO3, CDK2, PMEL, AC025162.1, OS9, ENSG00000257146, DYRK2,
LINC01619, KDM2B, ENSG00000256742, LOC105370122, ENSG00000229609, CAB39L, KLF5, CLDN10, RAP2A, AL442067.3, AP4S1, FOXA1, ANP32AP1, AP4E1, SMIM22, GSPT1, VPS35, CYLD, RBL2, KIFC3, AC025280.1, AC010761.4, AC243773.2, ENSG00000263798, AC018521.2,
RNU6-450P, CCDC40, TBC1D16, TTR, RNF125, ENSG00000263917, HDHD2, TIMM13, AC008764.5, CRTC1, ENSG00000289378, POLR2I, ENSG00000279504, GIPR, ENSG00000279407, ZNF614, ENSG00000224579, LOC100505774, LINC02245, LINC01964, LIMS1, AMMECR1L, TLK1, NIF3L1, PPIL3,
IKZF2, AC010735.2, SCARNA6, ENSG00000279218, HDAC4, FRG1CP, ENSG00000291100, NFATC2, LINC00161, ENSG00000237945, DOP1B, CENPM, MIR1249, VGLL4, ENSG00000265028, TRAK1, LINC00877, ENSG00000241295, ENSG00000288700, ENSG00000249540, TRIM59, ENSG00000225473, ENSG00000283219, UGT2B15, SEC31A,
THAP9, THAP9-AS1, ENSG00000246560, ENSG00000248925, PDCD6, PDCD6-AHRR, PLCXD3, IL6ST, STARD4-AS1, SEMA6A, AC113361.1, LARP1, GCNT2, HSPA1B, ENSG00000289829, PPT2, PPT2-EGFL8, LOC100507547, ENSG00000285085, SLC29A1, UBE3D, PNRC1, TUBE1, FAM229B, AIG1,
AC072054.1, CASD1, TRBV30, ENSG00000289938, ENSG00000289052, TRMT9B, SH2D4A, NCOA2, LINC02844, SPAG8, ZNF883, ENSG00000291094, AL807752.2, MID2, ACOT7, IFNLR1, SCP2, AL035411.3, LAMTOR5-AS1, NUDT17, MEF2D, HDGF, VAMP4, ENSG00000227141, AL353708.3,
XPR1, AL592146.2, PIK3C2B, ENSG00000275406, RAB4A, AC018511.1, AC018511.2, SFXN3, PDZD7, HPS6, NT5C2, PIK3C2A, PTPMT1, VPS37C, TMEM179B, AP001160.3, SLC25A45, KRTAP5-7, LOC100421622, LINC02366, ENSG00000290040, RNU4-67P, IPO8, TMBIM6, AC091214.1,
LTA4H, COL4A2-AS1, ARID4A, MAX, ENSG00000258813, PAPLN, AF111167.1, ATXN3, ENSG00000271198, SNRPN, ENSG00000278621, SLC28A2-AS1, AC051619.11, SMAD3, THSD4, IFT38, SEC14L5, GP2, ABCC11, CYLD-AS1, MIR3181, ENSG00000279591, LOC100419639, SPIRE2, ARRB2,
MPDU1, MPDU1-AS1, HEXIM2-AS2, PRR11, AC015923.1, AC005828.4, ENSG00000227036, CLUL1, ENSG00000280365, SLC25A23, ELL, HPN, ECH1, ZNF575, RTN2, CTU1, MBOAT7, TSEN34, ERVK3-1, CIMIP2C, CYP1B1-AS1, COX7A2L, CEP68, MCM6, ENSG00000279876,
MIR6811, ABHD12, GINS1, PREX1, FAM217B, PPP1R3D, APP, OSBP2, SREBF2, NDUFA6, NDUFA6-DT, TGFBR2, KLHL40, ARHGEF3, ATXN7, LINC00636, LOC105374041, ANAPC13, TM4SF1-AS1, FNDC3B, AC104640.1, UGT2B7, PRMT9, LRBA-AS1, GALNT7-DT,
ENSG00000249359, NADK2, BTF3, CMYA5, CCDC112, CTXN3, CDC23, PRR3, GNL1, NRM, TPBG, MAP3K5, ENSG00000229017, PSMG3, ELAPOR2, ENSG00000105793, ENSG00000280440, MDFIC, LINC03012, PRAG1, SLC26A7, ENSG00000253320, OXR1, KLHL38, ENSG00000283197,
ENSG00000227383, FRG1HP, TRPM3, RN7SL430P, WHRN, TOR2A, MIR548AW, DOCK11, CUL4B, IKBKG, ENSG00000232848, TMEM51-AS1, TMEM51, ENSG00000237352, PATJ, ENSG00000271200, LAMTOR5, CD101-AS1, TTF2, MRPS21, HAPLN2, RN7SL466P, ENSG00000228238, ASCL5, CACNB2,
ZNF485, CAP1P2, MYPN, AGAP11, BMS1P3, ENSG00000272508, ANKRD1, PLCE1, ENSG00000255139, CHRM1-AS1, RDX, FERRY3, RAD51AP1, MGP, AC009511.2, AC012673.1, LRP1, ENSG00000242850, LOC124903074, ENSG00000288102, ENSG00000286586, ZNF140, ENSG00000279754, LINC00397, AL163534.1,
TRD-AS1, ENSG00000289340, PPP2R5C, ZNF839, TEDC1, ENSG00000259380, SNORA24B, PARP16, AC106028.2, AC106028.4, IGF1R, ZG16B, CDIP1, SEPTIN12, PRRT2, ENSG00000238045, ENSG00000280893, AC135048.2, RN7SL381P, SPECC1, MSI2, CLTC, AC091271.1, ENSG00000264057, AC100791.2,
LOC124904294, MIR4527HG, AC079070.1, ENSG00000289543, ENSG00000267314, VMAC, ILF3, AC008738.1, ZNF181, AC020910.5, ZNF790, DMRTC2, LYPD4, BBC3, RSAD2, TRIB2, ENSG00000290100, ENSG00000271536, RFX8, NMI, CFLAR, PECR, TMEM169, SP110, RAB17,
RAB17-DT, ENSG00000233492, Z93930.3, ISX, MAFF, DDX17, CLASP2, AC099332.1, PDHB, ZBTB20, ENSG00000214289, CEP63, CEP70, MECOM, FXR1, ENSG00000197099, RBPJ, PGCKA1, ENSG00000289241, ACSL1, MIR4637, AC034223.1, CCDC125, ISOC1, PAIP2,
SLC36A1, LINC01411, TMEM14B, TMEM14B-DT, ENSG00000272162, BTN3A3, ENSG00000287966, CCND3, CENPQ, MMUT, LMBRD1, ENSG00000286875, PGM3, LINC02532, IFNGR1, FGL1, CSPP1, COPS5, ENSG00000254105, NBN, ENSG00000246263, NDRG1, TSNARE1, TTC39B, IFT74-AS1,
TMC1, ZNF483, ZBTB34, LRSAM1, ENSG00000224988, SEC16A, C9orf163, TRAPPC2, WDR13, RNF128, AL031848.2, FAM131C, WNT4, NHSL3, PHC2, ENSG00000233246, MIR6732, HYI, HYI-AS1, OOSP1P1, CDKN2C, MRPL37, CYB5R5, LCEP1, NUP210L,
COLGALT2, ENSG00000289114, AKT3, IDI1, AL353796.2, ZCCHC24, MYOF, VWA2, CHST15, ENSG00000255207, RERG, SLC38A4-AS1, ENSG00000257830, MYL6B, ENSG00000257169, AC078929.1, LMO7, SUPT16H, LOC107984643, LINC00216, SIX4, ENSG00000258689, PTGR2, ENSG00000258653, ENSG00000137843,
SHF, MNS1, AC025271.3, ABHD17C, MIR9-3HG, GCAWKR, PAM16, UBFD1, EARS2, AC106742.1, MPHOSPH6, ENSG00000261029, MINK1, ENSG00000289453, PLXDC1, RAPGEFL1, AC005920.4, ENSG00000279069, KPNA2, YES1, AP002478.2, ENSG00000265257, LOC112268208, GAREM1, CCDC68,
NDUFA11, ENSG00000267740, ILF3-DT, LDLR, AC144450.1, ENSG00000230118, AC092675.1, ENSG00000224967, ENSG00000227946, AC021016.3, LOC124906119, IRS1, AC114812.2, AC122134.1, ESPNL, AL158042.1, CRNKL1, TTI1, RPRD1B, BCAS1, EIF3D, C11orf98P3, TASOR, HMGB1P36, ST3GAL6,
ENSG00000184220, AC026341.1, ENSG00000288896, PLOD2, TM4SF1, ENSG00000289524, KCNMB2, JAKMIP1, C4orf50, JAKMIP1-DT, EXOC1-AS1, CXCL2, USO1, CISD2, SLC9B1, RNU6-431P, ENSG00000280059, ELMOD2, FBXW7, ENSG00000271538, IL6ST-DT, F2RL1, ENSG00000289924, LOC105379100, CEP120,
GABRG2, CCNG1, MYLK4, WRNIP1, H2BC14, H2AC14, PNRC1-DT, SCML4, MAP7, ARFGEF3, AL627422.2, RAPGEF5, MAGI2, STEAP2, AKAP9, RN7SKP54, RPS17P12, TBXAS1, AC004918.4, FAM131B, UBXN8, AC013701.2, AP001208.1, KLF10, NOL6,
PRUNE2, SH3KBP1, PLS3, ENSG00000227864, ALPL, IFI6, TRNAU1AP, STIL, CDC14A, WDR3, GDAP2, FMO5, TMEM9, ELK4, WDR26, H3-3A, ENSG00000272562, ENSG00000270598, CTSBP1, ENSG00000289057, RBM34, ENSG00000238085, ENSG00000291045, AC067747.1, PIP4K2A,
ENSG00000215409, AL358613.2, MXI1, SMC3, AC063960.2, ENSG00000279982, STX5, STX5-DT, SNX15, SLC36A4, RNU7-159P, JHY, PEX5, AC018653.1, GABARAPL1, RNU6-279P, TMCC3, AC007656.4, SNRNP35, LINC00297, USPL1, CKAP2, CKAP2-DT, HSPA2-AS1, HSPA2,
CCNDBP1, AC068724.1, LOC124903478, AC051619.8, BNIP2, LOC105370906, ZFAND6, ENSG00000259404, ENSG00000259609, ENSG00000291062, ENSG00000261047, AC012325.1, RIPOR1, TMED6, ENSG00000259900, IST1, TEKT1, CD68, SNORD118, SPAG5, ENSG00000227543, KRT19, HLF, MIR4729, GRB2,
AP001025.1, ENSG00000288939, NDUFV2-AS1, AC110014.1, ENSG00000233270, ZNF627, ZNF763, OCEL1, TRAPPC12, HEATR5B, GPATCH11, TSN, ENSG00000235491, ENSG00000232238, CSRNP3, ENSG00000237166, ALS2, FAM117B, ENSG00000237138, ENSG00000230212, GTPBP1, PANX2, LOC124906209, HRH1, ACVR2B-AS1,
AC099541.1, HYAL3, NAA80, AC134508.2, ENSG00000239445, TBC1D23, AC129803.1, ENSG00000241592, LOC124900562, ENSG00000241098, MED28, MED28-DT, PI4K2B, UTP3, MAPK10, TET2, C4orf51, RPL5P11, IRF2, IRF2-DT, PIK3R1, OCLN, FBXL17, ENSG00000286503, PHAX,
PCBD2, ENSG00000279799, SLU7, ENSG00000280139, ENSG00000278965, ENSG00000271888, PGC, TNFRSF21, CILK1, PTP4A1, MIR30A, PACRG-AS1, GET4, ELFN1-AS1, PHF14, TAX1BP1-AS1, PLEKHA8, MATCAP2, CD36, AC005008.2, PDK4, AP4M1, SAMTOR, ENSG00000004866, GRM8-AS1,
LINC-PINT, RNU6ATAC40P, PPP2R2A, TTI2, SNORD13, KAT6A, RP1, SLCO5A1, SLCO5A1-AS1, RN7SL107P, RRM2B, AC068228.3, ZHX1, AL136980.1, PSIP1, ST6GALNAC6, KDM5C, IGBP1, LHFPL1, RNF223, ALDH4A1, ENSG00000283234, PIGV, COL16A1, AL354919.1
